Organism: Homo sapiens
Source: Human Phenotype Ontology gene annotations

Genes with this phenotype in their diseases (67):
- ALDH18A1 (aldehyde dehydrogenase 18 family member A1): Autosomal dominant spastic paraplegia type 9B (ORPHA:447757, frequent); Autosomal recessive spastic paraplegia type 9B (ORPHA:447760, frequent)
- ATP13A2 (ATPase cation transporting 13A2): CLN12 disease (ORPHA:314632, very rare)
- ATXN1 (ataxin 1): Spinocerebellar ataxia type 1 (ORPHA:98755, occasional)
- ATXN2 (ataxin 2): spinocerebellar ataxia type 2 (OMIM:183090); Spinocerebellar ataxia type 2 (ORPHA:98756, frequent)
- BSCL2 (BSCL2 lipid droplet biogenesis associated, seipin): hereditary spastic paraplegia 17 (OMIM:270685, 1/1); Autosomal dominant spastic paraplegia type 17 (ORPHA:100998, occasional)
- COL6A3 (collagen type VI alpha 3 chain): dystonia 27 (OMIM:616411, 2/5)
- COQ2 (coenzyme Q2, polyprenyltransferase): Multiple system atrophy, cerebellar type (ORPHA:227510, frequent); Multiple system atrophy, parkinsonian type (ORPHA:98933, occasional)
- COQ4 (coenzyme Q4): Spastic Ataxia 10, Autosomal Recessive (OMIM:620666, 2/6)
- CYP7B1 (cytochrome P450 family 7 subfamily B member 1): hereditary spastic paraplegia 5A (OMIM:270800, 1/16)
- DNAJC30 (DnaJ heat shock protein family (Hsp40) member C30): Leber hereditary optic neuropathy (ORPHA:104, occasional)
- DRD3 (dopamine receptor D3): tremor, hereditary essential, 1 (OMIM:190300)
- FGF14 (fibroblast growth factor 14): spinocerebellar ataxia 27A (OMIM:193003); spinocerebellar ataxia 27B (OMIM:620174, 18/114)
- FMR1 (fragile X messenger ribonucleoprotein 1): fragile X-associated tremor/ataxia syndrome (OMIM:300623)
- FUS (FUS DNA/RNA binding protein): tremor, hereditary essential, 4 (OMIM:614782)
- GALT (galactose-1-phosphate uridylyltransferase): Classic galactosemia (ORPHA:79239, frequent)
- GCH1 (GTP cyclohydrolase 1): dystonia 5 (OMIM:128230); Autosomal dominant dopa-responsive dystonia (ORPHA:98808, frequent)
- GRIK2 (glutamate ionotropic receptor kainate type subunit 2): intellectual developmental disorder, autosomal recessive 6 (OMIM:611092, 1/2)
- IMPDH2 (inosine monophosphate dehydrogenase 2): Autosomal dominant dopa-responsive dystonia (ORPHA:98808, frequent)
- ITPR1 (inositol 1,4,5-trisphosphate receptor type 1): spinocerebellar ataxia type 29 (OMIM:117360, 15/16); spinocerebellar ataxia type 15/16 (OMIM:606658, 7/9); aniridia-cerebellar ataxia-intellectual disability syndrome (OMIM:206700, 2/5)
- KCND3 (potassium voltage-gated channel subfamily D member 3): spinocerebellar ataxia type 19/22 (OMIM:607346)
- MFN2 (mitofusin 2): Autosomal dominant Charcot-Marie-Tooth disease type 2A2 (ORPHA:99947, occasional)
- MPZ (myelin protein zero): Roussy-Lévy syndrome (ORPHA:3115, frequent)
- MT-ATP6 (mitochondrially encoded ATP synthase 6): Leber hereditary optic neuropathy (ORPHA:104, occasional); Leber hereditary optic neuropathy (OMIM:535000)
- MT-CO1 (mitochondrially encoded cytochrome c oxidase I): Leber hereditary optic neuropathy (ORPHA:104, occasional)
- MT-CO3 (mitochondrially encoded cytochrome c oxidase III): Leber hereditary optic neuropathy (ORPHA:104, occasional); Leber hereditary optic neuropathy (OMIM:535000)
- MT-CYB (mitochondrially encoded cytochrome b): Leber hereditary optic neuropathy (ORPHA:104, occasional); Leber hereditary optic neuropathy (OMIM:535000)
- MT-ND1 (mitochondrially encoded NADH dehydrogenase 1): Leber hereditary optic neuropathy (ORPHA:104, occasional); Leber hereditary optic neuropathy (OMIM:535000)
- MT-ND2 (mitochondrially encoded NADH dehydrogenase 2): Leber hereditary optic neuropathy (ORPHA:104, occasional); Leber hereditary optic neuropathy (OMIM:535000)
- MT-ND4 (mitochondrially encoded NADH dehydrogenase 4): Leber hereditary optic neuropathy (ORPHA:104, occasional); Leber hereditary optic neuropathy (OMIM:535000)
- MT-ND4L (mitochondrially encoded NADH 4L dehydrogenase): Leber hereditary optic neuropathy (ORPHA:104, occasional); Leber hereditary optic neuropathy (OMIM:535000)
- MT-ND5 (mitochondrially encoded NADH dehydrogenase 5): Leber hereditary optic neuropathy (ORPHA:104, occasional); Leber hereditary optic neuropathy (OMIM:535000)
- MT-ND6 (mitochondrially encoded NADH dehydrogenase 6): Leber hereditary optic neuropathy (ORPHA:104, occasional); Leber hereditary optic neuropathy (OMIM:535000)
- MYBPC1 (myosin binding protein C1): myopathy, congenital, with tremor (OMIM:618524, 6/7)
- NDRG1 (N-myc downstream regulated 1): Charcot-Marie-Tooth disease type 4D (ORPHA:99950, occasional)
- NDUFS2 (NADH:ubiquinone oxidoreductase core subunit S2): Leber hereditary optic neuropathy (ORPHA:104, occasional)
- NIPA1 (NIPA magnesium transporter 1): Autosomal dominant spastic paraplegia type 6 (ORPHA:100988, occasional)
- NOTCH2NLC (notch 2 N-terminal like C): essential tremor 6 (OMIM:618866)
- NPTX1 (neuronal pentraxin 1): spinocerebellar ataxia 50 (OMIM:620158, 1/17)
- NR4A2 (nuclear receptor subfamily 4 group A member 2): Autosomal dominant dopa-responsive dystonia (ORPHA:98808, frequent); intellectual developmental disorder with language impairment and early-onset DOPA-responsive dystonia-parkinsonism (OMIM:619911, 1/2)
- OPA3 (outer mitochondrial membrane lipid metabolism regulator OPA3): Autosomal dominant optic atrophy and cataract (ORPHA:67036, frequent)
- PARK7 (Parkinsonism associated deglycase): autosomal recessive early-onset Parkinson disease 7 (OMIM:606324, 3/4)
- PDGFB (platelet derived growth factor subunit B): basal ganglia calcification, idiopathic, 5 (OMIM:615483, 2/31)
- PIGA (phosphatidylinositol glycan anchor biosynthesis class A): multiple congenital anomalies-hypotonia-seizures syndrome 2 (OMIM:300868, 1/1); NEURODEVELOPMENTAL DISORDER WITH EPILEPSY AND HEMOCHROMATOSIS (OMIM:301072, 1/6)
- PIK3R5 (phosphoinositide-3-kinase regulatory subunit 5): Spinocerebellar ataxia with axonal neuropathy type 2 (ORPHA:64753, occasional)
- PMP22 (peripheral myelin protein 22): Roussy-Lévy syndrome (ORPHA:3115, frequent)
- POLR3A (RNA polymerase III subunit A): Tremor-ataxia-central hypomyelination syndrome (ORPHA:447896, frequent); leukodystrophy, hypomyelinating, 7, with or without oligodontia and/or hypogonadotropic hypogonadism (OMIM:607694)
- POLR3B (RNA polymerase III subunit B): leukodystrophy, hypomyelinating, 7, with or without oligodontia and/or hypogonadotropic hypogonadism (OMIM:607694)
- PPP2R2B (protein phosphatase 2 regulatory subunit Bbeta): Spinocerebellar ataxia type 12 (ORPHA:98762, occasional)
- PPP2R5C (protein phosphatase 2 regulatory subunit B'gamma): Houge-Janssens syndrome 4 (OMIM:621185, 1/1)
- PRDX3 (peroxiredoxin 3): spinocerebellar ataxia, autosomal recessive 32 (OMIM:619862, 2/5)
- PRKN (parkin RBR E3 ubiquitin protein ligase): autosomal recessive juvenile Parkinson disease 2 (OMIM:600116, 1/3)
- PRKRA (protein activator of interferon induced protein kinase EIF2AK2): Dystonia 16 (ORPHA:210571, frequent); dystonia 16 (OMIM:612067)
- PTRHD1 (peptidyl-tRNA hydrolase domain containing 1): neurodevelopmental disorder with early-onset parkinsonism and behavioral abnormalities (OMIM:620747, 3/7)
- REEP2 (receptor accessory protein 2): Autosomal spastic paraplegia type 72 (ORPHA:401849, occasional)
- RILPL1 (Rab interacting lysosomal protein like 1): oculopharyngodistal myopathy 4 (OMIM:619790, 2/2)
- SCARB2 (scavenger receptor class B member 2): action myoclonus-renal failure syndrome (OMIM:254900)
- SETX (senataxin): Spinocerebellar ataxia with axonal neuropathy type 2 (ORPHA:64753, occasional)
- SLC9A6 (solute carrier family 9 member A6): X-linked female-restricted neurodegenerative disorder with Parkinsonism and cognitive impairment (OMIM:301142, 1/2)
- SPG11 (SPG11 vesicle trafficking associated, spatacsin): Charcot-Marie-Tooth disease axonal type 2X (OMIM:616668, 10/29)
- STUB1 (STIP1 homology and U-box containing protein 1): Autosomal recessive cerebellar ataxia due to STUB1 deficiency (ORPHA:412057, occasional)
- TENM4 (teneurin transmembrane protein 4): tremor, hereditary essential, 5 (OMIM:616736, 18/18)
- TH (tyrosine hydroxylase): Autosomal recessive dopa-responsive dystonia (ORPHA:101150, frequent)
- TMEM240 (transmembrane protein 240): spinocerebellar ataxia type 21 (OMIM:607454, 3/5)
- TPP1 (tripeptidyl peptidase 1): Childhood-onset autosomal recessive slowly progressive spinocerebellar ataxia (ORPHA:284324, occasional); autosomal recessive spinocerebellar ataxia 7 (OMIM:609270, 5/6)
- TSPOAP1 (TSPO associated protein 1): Autosomal recessive dopa-responsive dystonia (ORPHA:101150, frequent)
- UCHL1 (ubiquitin C-terminal hydrolase L1): early-onset progressive neurodegeneration-blindness-ataxia-spasticity syndrome (OMIM:615491, 1/3)
- VAPB (VAMP associated protein B and C): amyotrophic lateral sclerosis type 8 (OMIM:608627, 16/16)

Further genes annotated to more specific terms (7):
CACNA1G, COX18, TUBB4A, CARS2, ANO3, PLA2G6, LMNB1

Phenotype: Postural tremor
A type of tremors that is triggered by holding a limb in a fixed position.
Identifier: HP:0002174
Parent terms: is a Action tremor
Child terms with annotated genes: Upper limb postural tremor (12)
